Organism: Homo sapiens
Source: GeneSigDB
Tissue: Lymphoma
Study organism: Human
Platform: Incyte Genomics
Source paper: PMID 15297395, Table21

Genes (40):
- ABT1 (activator of basal transcription 1)
- ATIC (5-aminoimidazole-4-carboxamide ribonucleotide formyltransferase/IMP cyclohydrolase)
- CCNB1 (cyclin B1)
- CCND2 (cyclin D2)
- CD180 (CD180 molecule)
- CD83 (CD83 molecule)
- CENPF (centromere protein F)
- CHEK1 (checkpoint kinase 1)
- CLDN1 (claudin 1)
- DGAT2 (diacylglycerol O-acyltransferase 2)
- DLGAP5 (DLG associated protein 5)
- DYRK3 (dual specificity tyrosine phosphorylation regulated kinase 3)
- E2F3 (E2F transcription factor 3)
- EXO1 (exonuclease 1)
- EXT1 (exostosin glycosyltransferase 1)
- FZD7 (frizzled class receptor 7)
- GTF3C4 (general transcription factor IIIC subunit 4)
- H2AZ1 (H2A.Z variant histone 1)
- ILF2 (interleukin enhancer binding factor 2)
- ITGA7 (integrin subunit alpha 7)
- ITGB4 (integrin subunit beta 4)
- KIF14 (kinesin family member 14)
- MAD2L1 (mitotic arrest deficient 2 like 1)
- MMP11 (matrix metallopeptidase 11)
- PAICS (phosphoribosylaminoimidazole carboxylase and phosphoribosylaminoimidazolesuccinocarboxamide synthase)
- PFDN4 (prefoldin subunit 4)
- RAB21 (RAB21, member RAS oncogene family)
- RALA (RAS like proto-oncogene A)
- SDC2 (syndecan 2)
- SERPINF2 (serpin family F member 2)
- SLC6A4 (solute carrier family 6 member 4)
- SPIB (Spi-B transcription factor)
- STAR (steroidogenic acute regulatory protein)
- STMN1 (stathmin 1)
- TMPO (thymopoietin)
- TNFRSF9 (TNF receptor superfamily member 9)
- TNNT2 (troponin T2, cardiac type)
- TOP2A (DNA topoisomerase II alpha)
- ZNF230 (zinc finger protein 230)
- ZNF281 (zinc finger protein 281)

Signature: Lymphoma_Sriuranpong04_45genes
Table 2 Partial list of genes with known function that are highly represented in tumor cells when compared with normal nasopharyngeal epithelium by a supervised class comparison analysis Abbreviations: N  normal nasopharyngeal epithelium; T  tumor.
* Parametric P indicates statistical significance based on univariate F test by supervised class comparison with 2000 random permutations.
? Fold difference of geometric mean is derived from transcript level of each histologically defined cell population in relation to the common reference.
